Organism: Mus musculus
Source: MSigDB 2026.2.Mm, Mammalian Phenotype Ontology

Members (425):
2310065F04Rik 3425401B19Rik 5430431A17Rik Aars1 Abca5 Abcc9 Abl1 Acadm Acadvl Ackr3 Acta1 Actc1 Actc1dt Actmap Actn2 Adamts10 Adck2 Adgrg6 Adipoq Afg3l2 Agtpbp1 Agtr2 Akap12 Akap13 Akt1
Alpk3 Als2 Ank1 Ano5 Anxa11 Apobec2 App Ar Arhgap26 Ark2n Asah1 Asl Asnsd1 Asxl3 Ate1 Atp13a3 Atp7a Atpaf1 Bag3 Bag5 Barx2 Bcar1 Bcl2l13 Bcl6 Bin1
Bub1b Cacna1c Cacna1h Cacna1s Cacnb1 Calr Camk2d Camkmt Cap2 Capn3 Casq1 Casq2 Casz1 Cav1 Cav2 Cav3 Cd47 Cdh2 Cdk5rap1 Cdkn1b Cebpb Cfap276 Cfl2 Chchd10 Chd2
Chd4 Chkb Chrne Chrng Chst14 Cisd2 Cisd3 Clcc1 Clu Cmtm3 Cmya5 Col12a1 Col13a1 Col15a1 Col25a1 Col6a1 Col6a3 Comp Coq8a Cox14 Cpap Cryab Csrp2 Csrp3 Cth
Ctnna3 Ctsl Cxadr Cybb Cyp11b2 Daam1 Dag1 Ddr2 Des Dguok Dhtkd1 Dmd Dmpk Dnajb4 Dnm1l Dnm2 Dock1 Dsg2 Dst Dtna Dusp1 Dusp14 Dusp8 Dysf Ecsit
Egfr Eif3f Elmo2 Emd Ep300 Epg5 Epo Erp44 Esr2 Fam120b Fancl Fbn1 Fbn2 Fgfr2 Fhl1 Fkrp Flnc Foxm1 Foxn1 Fst Fxr1 Fzd4 Gaa Gars1 Gas2l3
Gas7 Gata5 Ghitm Gmppa Gpld1 Gt(ROSA)26Sor H6pd Hadhb Hbegf Hdac2 Hexim1 Hey2 Hif3a Hopx Hottip Hprt1 Hsd11b2 Hsd17b7 Hspb7 Hspb8 Hspd1 Hspg2 Idua Ier3 Ighmbp2
Il6 Ilf3 Immt Itga7 Itgb1 Itpa Jarid2 Jph1 Jph2 Jup Kalrn Kbtbd13 Kcnj8 Klf15 Klhl31 Klhl40 Kras Lama2 Lama4 Lamc1 Lamp2 Large1 Ldb3 Lemd2 Lep
Lepr Limch1 Lmna Lmo7 Lmod2 Lmod3 Lrrc10 Ltbp4 Ltn1 Lztr1 Magel2 Maml1 Map1s Map4 Mapk14 Mapt Marveld2 Matr3 Mbnl1 Mbnl2 Mbnl3 Med30 Meg3 Meox2 Mfsd8
Micu1 Micu2 Mir208a Mir214 Mir503hg Mlip Mmp14 Mnx1 Morc2a Morf4l1 Mpo Mpv17 Mpzl3 Mrgprd Mrln Mrps34 Mrtfa Mstn mt-Co1 mt-Rnr2 mt-Tl1 Mterf2 Mtg1 Mtm1 Mtmr14
Mto1 Mybpc1 Mybpc2 Mybpc3 Myf5 Myh10 Myh11 Myh3 Myh4 Myh6 Myl2 Myl7 Mylk3 Mymx Myo18a Myof Myoz1 Myoz2 Mypn Ncoa3 Neb Nebl Nedd4 Nek6 Neu2
Nexn Nfatc3 Ngf Nog Npl Nppb Nr1d1 Nrg1 Obscn Opa1 Orai1 Pabpn1 Pacsin3 Parl Pax7 Pdgfrb Pdlim5 Pepd Pfkm Phip Pik3cg Pik3r1 Pla2g4a Plaa Plec
Plpp7 Pmm2 Pnpla2 Pnpla7 Polg Pomgnt1 Ppara Pparg Ppargc1a Ppargc1b Ppp1r13l Ppp2r5c Ppp3ca Ppp3cb Ppp3r1 Pptc7 Prickle1 Prkab2 Psap Ptcd2 Pten Ptpn11 Pus1 Pygm R3hdml
Raf1 Rangrf Rapgef4 Rbm20 Rbpms Rer1 Rps6ka2 Rps6kb1 Rreb1 Runx3 Ryr1 Ryr2 Sacs Samd4 Scn4a Scn5a Scn8a Scyl1 Scyl3 Selenon Serac1 Serpinc1 Sgca Sgcb Sgcg
Sgpl1 Sirt7 Six1 Ski Slc18a3 Slc6a6 Slc6a8 Slc8a1 Slc8a3 Smarcd3 Smn1 Sod1 Sod2 Sos1 Sptbn1 Srl Srpk3 Stac3 Stim1 Stub1 Styxl2 Sucla2 Syne1 Synm Sypl2
Tab1 Tars3 Tatdn1 Tbc1d25 Tbc1d7 Tcap Tecrl Terc Tgfbr3 Thbs1 Tk2 Tln2 Tmem11 Tmem182 Tmem184b Tmod1 Tnnc1 Tnni3 Tnni3k Tnnt1 Tnnt2 Trdn Trex1 Trim32 Trim54
Trim55 Trim63 Trim72 Trio Trpm2 Ttn Ttpa Ube4b Uchl3 Usp19 Uvrag Vapb Vav2 Vav3 Vcl Vcp Vdac3 Vegfa Vps54 Wasf1 Xirp1 Xirp2 Xk Zdhhc16 Zfp106

Gene list: MP_ABNORMAL_MUSCLE_FIBER_MORPHOLOGY
any structural anomaly of the muscle fibers, the cylindrical multinucleated muscle cells that contract when stimulated
Exact source: MP:0004087
